Organism: Candida dubliniensis CD36
Source: Gene Ontology annotations
Aspect: biological process
Evidence codes: IEA electronic annotation

Genes annotated directly (1):
- HRR25 (serine/threonine protein kinase): acts upstream of or within, IEA

Further genes annotated to more specific terms (1):
- CDC28 (cyclin-dependent serine/threonine-protein kinase)

GO term: regulation of linear element assembly
Any process that modulates the rate, frequency or extent of linear element assembly. Linear element assembly is the cell cycle process in which a proteinaceous scaffold, related to the synaptonemal complex, is assembled in association with S. pombe chromosomes during meiotic prophase.
Identifier: GO:0090006
Parent terms: is a regulation of cellular component biogenesis; is a regulation of cellular component organization; is a regulation of homologous chromosome segregation
Regulates: regulates linear element assembly
Child terms with annotated genes: regulation of linear element maturation (1)
